# congenital heart defects, multiple types, 8, with or without heterotaxy

Organism: Homo sapiens
Source: GenCC gene-disease validity submissions

Genes (1):
- SMAD2 (SMAD family member 2): moderate (autosomal dominant, Ambry Genetics); limited (autosomal dominant, Labcorp Genetics (formerly Invitae)) PMID:9529255 PMID:18538293; strong (autosomal dominant, PanelApp Australia) PMID:23665959 PMID:29967133; limited (autosomal dominant, G2P) PMID:23665959 PMID:30157302

Identifier: MONDO:0859213
